microRNA set: GAAACAU
Species: Mus musculus
Database: miEAA, miRBase Seed family mature

microRNAs (1):
mmu-miR-494-3p
